Gene set: COX6A1
Species: Homo sapiens
Database: Harmonizome dataset Pathway Commons Protein-Protein Interactions
Description: cytochrome c oxidase subunit VIa polypeptide 1. Cytochrome c oxidase (COX), the terminal enzyme of the mitochondrial respiratory chain, catalyzes the electron transfer from reduced cytochrome c to oxygen. It is a heteromeric complex consisting of 3 catalytic subunits encoded by mitochondrial genes and multiple structural subunits encoded by nuclear genes. The mitochondrially-encoded subunits function in the electron transfer and the nuclear-encoded subunits may function in the regulation and assembly of the complex. This nuclear gene encodes polypeptide 1 (liver isoform) of subunit VIa, and polypeptide 1 is found in all non-muscle tissues. Polypeptide 2 (heart/muscle isoform) of subunit VIa is encoded by a different gene, and is present only in striated muscles. These two polypeptides share 66% amino acid sequence identity. It has been reported that there may be several pseudogenes on chromosomes 1, 6, 7q21, 7q31-32 and 12. However, only one pseudogene (COX6A1P) on chromosome 1p31.1 has been documented. [provided by RefSeq, Jul 2008] (NCBI Entrez Gene Database, 1337)
Link: http://www.ncbi.nlm.nih.gov/gene/1337
Set type: interacting protein
Association: protein-protein associations from low-throughput or high-throughput protein-protein interaction data
Measurement: association by data aggregation

Genes (63):
GNAO1 NDUFB10 GNB1 ALDOC NDUFB9 NDUFA13 SNAP25 NPTN CLTC NDUFV1 COX5A PRNP NDUFS3 YWHAG SIRPA UBC CA4 FBN2 STX1B COX6B1 GNB2 CD59 HTT VDAC3 SLC6A1
NEGR1 UQCRC2 CNTN1 OPCML VDAC2 CNP NDUFA9 PLP1 TAF1 THY1 GFAP DPYSL2 SYP COX6C GNAZ CYCS NTM STX1A GPM6A VDAC1 UQCRC1 BASP1 DIRAS2 UQCRH GRB2
LANCL1 SLC25A12 NDUFS5 COX5B STXBP1 E2F1 EPB41L3 NDUFS1 SEPTIN7 SYT2 TPP1 RAC1 CYC1
